Organism: Homo sapiens
Source: Enrichr library Rare Diseases AutoRIF ARCHS4 Predictions
Set type: genes associated with a disease
Resource: https://amp.pharm.mssm.edu/geneshot/

Genes (200):
ARPC1B, MMP19, LAPTM5, LITAF, SPI1, GRN, RELB, ADORA2A, ZC3H12A, TRIM25, IFI30, HLA-B, GMIP, NCF1, SECTM1, CXCL16, EFHD2, GNAI2, STX11, PIK3AP1, ADGRE2, FCER1G, MX2, EMILIN2, CD53,
THEMIS2, ADA2, HK3, TNIP1, SLC2A6, C1QA, LGALS9, HLA-DQB1, LYN, TCIRG1, FCGR2B, PLEKHO2, CTSD, C1QC, TPP1, FCGRT, LY86, TNFSF13, LILRB1, PSAP, MOB3C, C3AR1, NOD2, CYBA, NCF2,
ACP5, GPR84, NFKB2, VAV1, RIN3, TNFAIP2, TYMP, METRNL, ITGAX, FERMT3, DOCK2, STAT6, BCL3, TMEM127, SIGLEC1, IFNGR2, TLR8, CD40, RPS6KA1, CTSH, GPR132, GM2A, TYROBP, ARAP1, VSIG4,
MAN2B1, HLA-DPA1, SQOR, PTPN6, OSCAR, TOM1, HLA-DRB1, LACTB, AOAH, TICAM1, LSP1, CREG1, FTL, CD86, OGFR, GBP2, TBXAS1, SRC, TNFRSF1B, NCF1C, LILRA6, MS4A7, HCLS1, PLEK, CD14,
CSF1R, HLA-DPB1, STXBP2, CCR1, PIK3R5, PLAUR, SIRPA, IL10RA, MPEG1, APOBR, CCRL2, HLA-DRA, NINJ1, WAS, CYTH1, SLC43A2, ICAM1, SBNO2, CYBB, STAB1, CEBPB, CTSB, PLEKHO1, IL1RN, HCK,
NFKB1, MYO1G, SPHK1, MSC, CCR5, TRAF1, LILRB3, SH3BP1, ARHGAP30, NCKAP1L, TAP1, SLC15A3, MGAT1, SAMHD1, SLAMF7, TLR2, AP5B1, CTSS, RNF19B, ELF4, SIGLEC9, LCP2, NPL, PTAFR, LILRB5,
TNFRSF14, KCNQ1, CTSZ, ACSL1, LGMN, FGR, ARRB2, CD4, HLA-E, CD68, AMPD3, EHD1, LY96, PPP1R18, GPSM3, LCP1, OAS1, PILRA, RAB7B, AIF1, C5AR1, PLCB2, MYO9B, PFKFB3, HLA-DMB,
HLA-A, VASP, CAPG, LILRB4, FMNL1, TFEB, DHX58, LILRB2, ADPRH, SLC7A7, PARP12, PPM1M, PRKCD, LAP3, FOLR2, CD274, NPC2, RHOG, CMKLR1, NFKBIE, IRF5, CASP5, UNC93B1, CD163, CYTH4

Gene list: Berylliosis
